Organism: Homo sapiens
Source: miEAA, MNDR precursor

microRNAs (1):
- hsa-mir-208b

microRNA set: Estrogen-receptor positive breast cancer
